microRNA set: RAB3IP
Species: Homo sapiens
Database: miEAA, NPInter precursor

microRNAs (3):
- hsa-mir-107
- hsa-mir-181d
- hsa-mir-181c
